Organism: Drosophila melanogaster
Source: Gene Ontology annotations
Aspect: biological process
Evidence codes: IBA biological aspect of ancestor; IC inferred by curator; IDA direct assay; IMP mutant phenotype; NAS non-traceable author statement

Genes annotated directly (16):
- Polr1A (RNA polymerase I subunit A): involved in, IMP PMID:32049000; NAS PMID:33274328; IBA
- Polr1B (RNA polymerase I subunit B): involved in, NAS PMID:33274328
- Polr1C (RNA polymerase I and III subunit C): involved in, NAS PMID:33274328
- Polr1D (RNA polymerase I and III subunit D): involved in, NAS PMID:33274328
- Polr1E (RNA polymerase I subunit E): involved in, NAS PMID:33274328
- Polr1F (RNA polymerase I subunit F): involved in, NAS PMID:33274328
- Polr1H (RNA polymerase I subunit H): involved in, NAS PMID:33274328
- Polr2E (RNA polymerase II, I and III subunit E): involved in, NAS PMID:33274328
- Polr2F (RNA polymerase II, I and III subunit F): involved in, NAS PMID:33274328
- Polr2H (RNA polymerase II, I and III subunit H): involved in, NAS PMID:33274328
- Polr2K (RNA polymerase II, I and III subunit K): involved in, NAS PMID:33274328
- Polr2L (RNA polymerase II, I and III subunit L): involved in, NAS PMID:33274328
- TAF1B (TATA box-binding protein-associated factor RNA polymerase I subunit B): involved in, IMP PMID:24436420; IBA
- TAF1C-like (TATA box-binding protein-associated factor RNA polymerase I subunit C-like): involved in, IC PMID:24436420
- Tif-IA (Tif-IA): involved in, IDA PMID:18086911
- udd (under-developed): involved in, IMP PMID:24436420

Complexes and other annotated entities (1):
- DNA-directed RNA polymerase I complex: involved in, NAS PMID:33274328

GO term: nucleolar large rRNA transcription by RNA polymerase I
The synthesis of the large ribosomal RNA (rRNA) transcript which encodes several rRNAs, e.g. in mammals 28S, 18S and 5.8S, from a nuclear DNA template transcribed by RNA polymerase I.
Identifier: GO:0042790
Synonyms: transcription of nuclear large rRNA transcript from RNA polymerase I promoter; transcription of nuclear rRNA large Pol I transcript; transcription of nucleolar large rRNA by RNA polymerase I
Parent terms: is a transcription by RNA polymerase I; is a rRNA transcription
